Organism: Homo sapiens
Source: Probes & Drugs

Targets (7):
- ALOX15 (arachidonate 15-lipoxygenase): biochemical pActivity 5.2
- FBXO3 (F-box protein 3): biochemical pActivity 4.8
- FFP: biochemical pActivity 4.25
- HSD17B10 (hydroxysteroid 17-beta dehydrogenase 10): biochemical pActivity 4.7
- KDM4E (lysine demethylase 4E): biochemical pActivity 4.65
- MAPK1 (mitogen-activated protein kinase 1): biochemical pActivity 4.9
- MAPT (microtubule associated protein tau): biochemical pActivity 5.1

Compound: PD002198
